Organism: Homo sapiens
Source: DisGeNET, all sources
Class: Disease or Syndrome

Score 0.3 or more (5):
GBA1, SNCA, CHIT1, ACE, SCARB2

Score 0.1 to 0.3 (3):
GBA1LP, MSH6, FBXO11

Score below 0.1, mostly text-mined (40):
CYP2D6, TNF, UGCG, VDR, BDNF, BTF3P11, CD34, CTNNB1, DVL1, DVL2, GJB2, HFE, TNFRSF11B, PAFAH1B1, PSAP, SLC6A3, YWHAE, H4C9, H4C1, H4C4, H4C6, H4C12, H4C11, H4C3, H4C8,
H4C2, H4C5, H4C13, H4C14, SF3B1, TET2, GBA3, HAMP, ABCG5, ABCG8, PINK1, H4C16, ASXL1, PLF, H4C15

Disease: Gaucher Disease, Type 1
UMLS: C1961835
